negative regulation of cell migration (GO:0030336)
Danio rerio, FishEnrichr library GO Biological Process GeneRIF

Set type: genes linked to the term through PubMed papers that mention both

Genes (12):
hand2, yap1, lingo1b, hoxc9a, rgs2, ptk7b, edn1, ppardb, sox10, dcbld2, stab2, wwtr1
